Organism: Bos taurus
Source: Gene Ontology annotations
Aspect: molecular function
Evidence codes: IBA biological aspect of ancestor; IDA direct assay; IEA electronic annotation; ISS sequence or structural similarity

Genes annotated directly (7):
- ACP1: enables, IEA; ISS
- ACP2: enables, IEA; IBA
- ACP3: enables, IEA; ISS; IBA
- ACP5: enables, IDA PMID:8394126; IEA; IBA
- ACP7: enables, IEA
- LOC101903026 (low molecular weight phosphotyrosine protein phosphatase-like): enables, IEA
- MDP1: enables, IBA

GO term: acid phosphatase activity
Catalysis of the reaction: an orthophosphoric monoester + H2O = an alcohol + phosphate, with an acid pH optimum.
Identifier: GO:0003993
Parent terms: is a phosphatase activity
